Relations of Homo sapiens ZNF546 in curated interaction databases, through Pathway Commons

ZNF546 interacts with CBX4 (IntAct) [PMID 21282530]; EPHA1 (IntAct) [PMID 31413325]; NR2C2 (BioGRID) [PMID 30463901].